# protein monoubiquitination (GO:0006513)

Organism: Drosophila melanogaster
Source: FlyEnrichr library GO Biological Process GeneRIF Predicted zscore
Set type: genes predicted for the term from their co-expression with genes already linked to it

Genes (54):
Tlk, Cenp-C, skd, pzg, east, Kdm5, nito, Acf, Mi-2, cno, fs(1)h, Ranbp21, kis, Girdin, nej, rno, sstn, Gug, dx, elg1, chm, CycE, hop, Top2, zld,
msl-1, polybromo, mu2, E(bx), mud, chif, Sfmbt, H, mus101, psq, asp, dom, Set8, hang, mnb, Polr2A, Mgtor, Ino80, woc, PDZ-GEF, Ptp69D, Blm, Nup153, sdk, lola,
ago, ADD1, jumu, Nup358
